# proton-transporting ATP synthase activity, rotational mechanism

Organism: Macaca mulatta
Source: Gene Ontology annotations
Aspect: molecular function
Evidence codes: IBA biological aspect of ancestor; IEA electronic annotation

Enables the synthesis of ATP from ADP and phosphate by the transfer of protons from one side of a membrane to the other by a rotational mechanism driven by a gradient according to the reaction: ADP + phosphate + 5 H+(out) => ATP + H2O + 4 H+(in).

Genes annotated directly (7):
- A0A5F8AJS7: contributes to, IBA | enables, IEA
- DONSON (DNA replication fork stabilization factor DONSON): enables, IEA
- F7GMK9: contributes to, IBA | enables, IEA
- ATP5PF (ATP synthase peripheral stalk subunit F6): contributes to, IEA
- ATP6 (ATP synthase F0 subunit 6): contributes to, IBA; IEA
- ATP5F1B (ATP synthase F1 subunit beta): contributes to, IBA | enables, IEA
- ATP8 (ATP synthase F0 subunit 8): contributes to, IEA

Genes annotated directly: enables, IEA | contributes to, IBA; IEA (4):
ATP5F1C ATP5F1E ATP5F1D ATP5F1A

Genes annotated directly: contributes to, IBA (10):
A0A1D5QMD2, A0A5F7ZJD3, A0A5F7ZTZ8, ATP5ME, ATP5MG, ATP5PB, ATP5PD, F6ZYK2, F7ALL9, LOC699117

Identifier: GO:0046933
Synonyms: hydrogen ion transporting ATP synthase activity, rotational mechanism
Parent terms: is a proton channel activity; is a ligase activity
